Organism: Homo sapiens
Source: Enrichr library huMAP
Set type: proteins that physically interact with the named protein or belong to its complex
Resource: http://proteincomplexes.org/

Genes (29):
- ATP5F1C (ATP synthase F1 subunit gamma)
- DDX47 (DEAD-box helicase 47)
- FAU (FAU ubiquitin like and ribosomal protein S30 fusion)
- G3BP1 (G3BP stress granule assembly factor 1)
- HSP90AB1 (heat shock protein 90 alpha family class B member 1)
- RFC4 (replication factor C subunit 4)
- RFC5 (replication factor C subunit 5)
- RIOX1 (ribosomal oxygenase 1)
- RPL11 (ribosomal protein L11)
- RPL14 (ribosomal protein L14)
- RPL21 (ribosomal protein L21)
- RPL27A (ribosomal protein L27a)
- RPL3 (ribosomal protein L3)
- RPL30 (ribosomal protein L30)
- RPL36AL (ribosomal protein L36a like)
- RPL39 (ribosomal protein L39)
- RPLP2 (ribosomal protein lateral stalk subunit P2)
- RPS15A (ribosomal protein S15a)
- RPS17 (ribosomal protein S17)
- RPS20 (ribosomal protein S20)
- RPS27 (ribosomal protein S27)
- RPS3 (ribosomal protein S3)
- RPS3A (ribosomal protein S3A)
- RPS5 (ribosomal protein S5)
- RPS8 (ribosomal protein S8)
- RPS9 (ribosomal protein S9)
- SND1 (staphylococcal nuclease and tudor domain containing 1)
- TSR1 (TSR1 ribosome maturation factor)
- USP10 (ubiquitin specific peptidase 10)

Set: RPL10
